Organism: Mus musculus
Source: MSigDB 2026.2.Mm, GO biological process

Members (37):
- Acan (aggrecan)
- Axin2 (axin 2)
- Bmpr1b (bone morphogenetic protein receptor, type 1B)
- Bmpr2 (bone morphogenetic protein receptor type 2)
- Bpnt2 (3'(2'), 5'-bisphosphate nucleotidase 2)
- Chst11 (carbohydrate sulfotransferase 11)
- Chsy1 (chondroitin sulfate synthase 1)
- Col11a1 (collagen, type XI, alpha 1)
- Col27a1 (collagen, type XXVII, alpha 1)
- Comp (cartilage oligomeric matrix protein)
- Cst5 (cystatin D)
- Ctdspl2 (CTD small phosphatase like 2)
- Ecm1 (extracellular matrix protein 1)
- Eif2ak3 (eukaryotic translation initiation factor 2 alpha kinase 3)
- Ext1 (exostosin glycosyltransferase 1)
- Fgf18 (fibroblast growth factor 18)
- Galnt3 (polypeptide N-acetylgalactosaminyltransferase 3)
- Gusb (glucuronidase, beta)
- Matn1 (matrilin 1, cartilage matrix protein)
- Mex3c (mex3 RNA binding family member C)
- Mia3 (MIA SH3 domain ER export factor 3)
- Msx2 (msh homeobox 2)
- Poc1a (POC1 centriolar protein A)
- Pthlh (parathyroid hormone-like peptide)
- Rarg (retinoic acid receptor, gamma)
- Rflna (refilin A)
- Rflnb (refilin B)
- Runx2 (runt related transcription factor 2)
- Serpinh1 (serine (or cysteine) peptidase inhibitor, clade H, member 1)
- Sfrp2 (secreted frizzled-related protein 2)
- Shox2 (SHOX homeobox 2)
- Smad7 (SMAD family member 7)
- Smpd3 (sphingomyelin phosphodiesterase 3, neutral)
- Sox9 (SRY (sex determining region Y)-box 9)
- Sulf1 (sulfatase 1)
- Sulf2 (sulfatase 2)
- Tgfbr2 (transforming growth factor, beta receptor II)

Gene set: GOBP_CHONDROCYTE_DEVELOPMENT
chondrocyte development
Exact source: GO:0002063
